protein transport: absent
Saccharomyces cerevisiae S288C, Saccharomyces Genome Database phenotype annotations

Delivery of proteins to specific locations.

Genes whose perturbation gives this phenotype (3):
- GRH1 (Grh1p): null, classical genetics, starvation, 30 minutes after starvation Ugo1p-GFP no longer in CUPS (compartment for unconventional protein secr PMID:25512390
- SLY1 (syntaxin-binding protein): conditional, classical genetics, elevated temperature (37°C), ER-to-Golgi transport is completely blocked; similar results with sly1-4 and sly1-6 PMID:15958490
- USO1 (Uso1p): conditional, classical genetics, elevated temperature (37°C) | starvation, 30 minutes after starvation Grh1p no longer in CUPS (compartement for unconventional protein secreti PMID:25512390
